microRNA set: UGUAGUA
Species: Rattus norvegicus
Database: miEAA, miRBase Seed family mature

microRNAs (1):
- rno-miR-3559-3p
